# cellular response to triglyceride (GO:0071401)

Organism: Homo sapiens
Source: miEAA, GO Annotations indirect mature

microRNAs (1):
hsa-miR-505-3p
